Disease: vulva squamous cell carcinoma
Species: Drosophila melanogaster
Database: Alliance of Genome Resources disease annotations
Description: A vulva carcinoma and has material basis in squamous cells and is located in the epidermis of the vulvar tissue.
Identifier: DOID:2101
Synonyms: squamous cell carcinoma of vulva; vulvar epidermoid carcinoma; vulvar squamous cell carcinoma
Parent terms: is a vulva carcinoma; is a squamous cell carcinoma
Evidence codes: IEA electronic annotation

Associated genes (3):
- 14-3-3zeta (14-3-3zeta): implicated via orthology, IEA based on SFN (Hsa)
- stg (string): marker via orthology, IEA based on CDC25B (Hsa), CDC25C (Hsa); IEA based on CDC25A (Hsa)
- twe (twine): marker via orthology, IEA based on CDC25A (Hsa); IEA based on CDC25B (Hsa)
